# Metergolin

Organism: Homo sapiens
Source: DGIdb

Targets (8):
- HTR1B (5-hydroxytryptamine receptor 1B): TTD
- HTR1D (5-hydroxytryptamine receptor 1D): TTD
- HTR1E (5-hydroxytryptamine receptor 1E): TTD
- HTR1F (5-hydroxytryptamine receptor 1F): TTD
- HTR2A (5-hydroxytryptamine receptor 2A): TTD
- HTR2B (5-hydroxytryptamine receptor 2B): TTD
- HTR2C (5-hydroxytryptamine receptor 2C): TTD
- HTR5A (5-hydroxytryptamine receptor 5A): TTD
